regulation of muscle filament sliding speed
Rattus norvegicus, Gene Ontology annotations

Any process that modulates the velocity of muscle filament sliding.

Identifier: GO:0032972
Parent terms: is a regulation of muscle filament sliding; is a regulation of biological quality
Aspect: biological process
Evidence codes: IMP mutant phenotype; ISO sequence orthology

Genes annotated directly (2):
- Tnnc1 (troponin C1, slow skeletal and cardiac type): involved in, ISO
- Tnnt2 (troponin T2, cardiac type): involved in, IMP PMID:10747195
